Organism: Homo sapiens
Source: DSigDB
Evidence: ChEMBL activity

Targets (1):
- EHMT2 (euchromatic histone lysine methyltransferase 2): Potency 5972.8 nM

Compound: L-histidine
